Post-translational protein phosphorylation
Rattus norvegicus, Reactome, Enrichment Map gene sets

Identifier: R-RNO-8957275.1
Note: members projected from human orthologs

Genes (108):
Nucb1, Mbtps1, App, Chgb, Csf1, Ambn, Afp, Prss23, Qsox1, Apol11a, Tmem132a, Scg2, C4a, Megf6, Vgf, Gas6, Serpina1, Vcan, Igfbp1, Ckap4, LOC120093819, Fbn1, Hrc, Pdia6, Notum,
Pnpla2, Fstl1, Serpina10, Fuca2, Tnc, Mfge8, Fgg, Kng1, Meltf, Apoa2, Mepe, Mxra8, Apol2, Adam10, Igfbp3, Fam20c, Fn1, Apol7al1, Proc, Apoe, Prkcsh, Msln, Bmp15, Amtn, Matn3,
Dmp1, Apoa1, Alb, Apol7bl1, Tf, Scg3, Enam, Apoa5, Vwa1, Dnajc3, Men1, Fga, Sparcl1, Igfbp5, Ahsg, Igfbp7, Fstl3, C3, Lgals1, Fam20a, Mgat4a, Igfbp4, Bmp4, Bpifb2, Chrdl1,
Ktn1, Pcsk9, Amelx, Stc2, Il6, Rcn1, Apol9a, Hsp90b1, Golm1, Penk, Spp2, Serpinc1, AABR07058479.1, Wfs1, Spp1, Cdh2, C4b, Ccn1, Ltbp1, Mia3, Ano8, Sdc2, Itih2, Cst3, Tgoln2,
Timp1, Gpc3, Apob, Cp, Aplp2, Fgf23, P4hb, Serpind1
